Organism: Caenorhabditis elegans
Source: WormEnrichr library GO Biological Process 2018
Set type: genes annotated to a Gene Ontology biological process

Genes (71):
acy-1, aex-5, calf-1, ccb-1, cfap-20, che-1, che-2, csp-3, dab-1, dgn-1, dyb-1, dyc-1, dys-1, eat-4, ebax-1, egl-10, egl-19, egl-21, egl-3, egl-30, egl-4, egl-8, eipr-1, epi-1, fat-1,
fbl-1, glr-1, hlb-1, lam-1, lam-2, lin-10, lrp-1, mca-3, nca-2, odr-8, osm-5, par-4, pat-2, pat-3, pde-2, rbf-1, rho-1, ric-7, rund-1, sand-1, snf-6, spd-1, src-1, stn-1, unc-108,
unc-22, unc-34, unc-36, unc-40, unc-41, unc-5, unc-52, unc-6, unc-77, unc-79, unc-80, unc-89, usp-46, vav-1, vps-50, vps-51, vps-52, vps-53, wdr-20, wdr-48, zmp-2

Set: positive regulation of locomotion (GO:0040017)
